Compound: S(-)-8-OH-DPAT HBr
Species: Homo sapiens
Database: DSigDB
Evidence: ChEMBL activity

Targets (1):
- AKT1 (AKT serine/threonine kinase 1)
